# tauopathy

Organism: Rattus norvegicus
Source: Alliance of Genome Resources disease annotations
Further genes annotated only to more specific terms: 455
Evidence codes: IDA direct assay; IEA electronic annotation

A neurodegenerative disease that has material basis in the pathological aggregation of tau protein in so-called neurofibrillary tangles (NFT) in the human brain.

Associated genes (29):
- App (amyloid beta precursor protein): implicated via orthology, IEA based on APP (Hsa)
- Ccna1 (cyclin A1): implicated via orthology, IEA based on CycA (Dme)
- Ccna2 (cyclin A2): implicated via orthology, IEA based on CycA (Dme)
- Cd2ap (CD2-associated protein): implicated via orthology, IEA based on cindr (Dme)
- Cdk1 (cyclin-dependent kinase 1): implicated via orthology, IEA based on Cdk1 (Dme)
- Cdkn1b (cyclin-dependent kinase inhibitor 1B): implicated via orthology, IEA based on dap (Dme)
- Dst (dystonin): implicated via orthology, IEA based on shot (Dme)
- Enah (ENAH, actin regulator): implicated via orthology, IEA based on unc-34 (Cel)
- Evl (Enah/Vasp-like): implicated via orthology, IEA based on unc-34 (Cel)
- Macf1 (microtubule-actin crosslinking factor 1): implicated via orthology, IEA based on shot (Dme)
- Map4 (microtubule-associated protein 4): implicated via orthology, IEA based on ptl-1 (Cel)
- Mapt (microtubule-associated protein tau): implicated, IDA PMID:27998769 | implicated via orthology, IEA based on MAPT (Hsa), ptl-1 (Cel), tau (Dme) | marker via orthology, IEA based on MAPT (Hsa)
- Mnmip1 (manchette microtubule inner protein 1): implicated via orthology, IEA based on cindr (Dme)
- Rapgef3 (Rap guanine nucleotide exchange factor 3): implicated via orthology, IEA based on RAPGEF3 (Hsa)
- Rbl1 (RB transcriptional corepressor like 1): implicated via orthology, IEA based on Rbf (Dme)
- Rbl2 (RB transcriptional corepressor like 2): implicated via orthology, IEA based on Rbf (Dme)
- Reep1 (receptor accessory protein 1): implicated via orthology, IEA based on ReepA (Dme)
- Reep2 (receptor accessory protein 2): implicated via orthology, IEA based on ReepA (Dme)
- Reep3 (receptor accessory protein 3): implicated via orthology, IEA based on ReepA (Dme)
- Reep4 (receptor accessory protein 4): implicated via orthology, IEA based on ReepA (Dme)
- Sh3kbp1 (SH3 domain-containing kinase-binding protein 1): implicated via orthology, IEA based on cindr (Dme)
- Snrpb (small nuclear ribonucleoprotein polypeptides B and B1): implicated via orthology, IEA based on SmB (Dme)
- Snrpn (small nuclear ribonucleoprotein polypeptide N): implicated via orthology, IEA based on SmB (Dme)
- Snrpn-ps4 (small nuclear ribonucleoprotein polypeptide N, pseudogene 4): implicated via orthology, IEA based on SmB (Dme)
- Snrpnl2 (small nuclear ribonucleoprotein polypeptide N like 2): implicated via orthology, IEA based on SmB (Dme)
- Snurf-ps2 (SNRPN upstream open reading frame, pseudogene 2): implicated via orthology, IEA based on SmB (Dme)
- Trak1 (trafficking kinesin protein 1): implicated via orthology, IEA based on milt (Dme)
- Trak2 (trafficking kinesin protein 2): implicated via orthology, IEA based on milt (Dme)
- Vasp (vasodilator-stimulated phosphoprotein): implicated via orthology, IEA based on unc-34 (Cel)

Identifier: DOID:680
Synonyms: tauopathies
Parent terms: is a neurodegenerative disease
Child terms with annotated genes: Alzheimer's disease (452); progressive supranuclear palsy (8)
